Organism: Homo sapiens
Source: ChEA3, ARCHS4 co-expression library
Content: the 300 genes whose expression follows the factor's most closely across public RNA-seq samples

Co-expressed genes (300):
ATP13A3, TTYH3, MMP14, B4GALT5, NRP2, TBC1D16, TNPO1, VAT1, PLXNA1, IL1B, SRC, TRIO, SLC16A6, ARHGEF11, YBX1, CD276, LAMP1, IPO7, SLC7A11, UBE2E1, CLIC4, KIRREL1, CHD4, FSCN1, MAFG,
CLTC, INHBA, IL1A, DOT1L, LAMC1, DYNC1H1, CTNNB1, LHFPL2, YKT6, YWHAG, IGF2R, CEP170, IGSF3, LRRC59, GNS, NIBAN2, MAP4K4, MGAT5, NACC1, USP12, SPRY4, DPYSL3, CDC42BPB, ITGAV, ARHGAP31,
KDM1A, ZC3H12C, GSK3B, HDLBP, RAI14, RBFOX2, RCC2, SPRED1, FEM1B, PALM2AKAP2, OCSTAMP, CTSZ, ACSL4, TRIP12, AFF4, PANK3, FLNA, SH3BP4, RAD23B, ABL1, FAM168B, CTSL, FNIP2, ITGA5, TSPY22P,
GNB1, TEAD1, NOTCH2, SDC2, UBR4, PTGS2, CANX, ICAM1, EMILIN2, PPIF, FNDC3B, DNAJB5, LAMB1, SELENON, CORO1C, IER3, UBE2Z, PSME1, XPO1, NMTRS-TGA3-1, IGHD1-1, IGHD1-14, IGHD1-20, IGHD1-26, IGHD1-7,
IGHD1OR15-1A, IGHD1OR15-1B, IGHD2-21, IGHD4-11, IGHD4-17, IGHD4-23, IGHD4-4, IGHD4OR15-4A, IGHD4OR15-4B, IGHD5-12, IGHD5-18, IGHD5-24, IGHD5-5, IGHD5OR15-5A, IGHD5OR15-5B, IGHD6-13, IGHD6-19, IGHD6-25, IGHD6-6, IGHD7-27, IGHVIII-22-2, TRBD1, TRDD1, TRDD2, TRDD3,
KRTAP5-14P, TRIM60P10Y, HYOU1, LMNB2, B2M, IGHD3OR15-3A, IGHD3OR15-3B, ELOCP4, DCSTAMP, ZC3H7B, TSPY21P, GPNMB, KPNB1, CYTH3, EIF4G1, SND1, YWHAEP2, ELOCP13, EXT1, TSPY16P, FBXL19, MFSD12, ZFP91, GPR107, MTND3P3,
MICALL1, MSC, ELOCP9, IGHD2OR15-2A, IGHD2OR15-2B, INSIG1, ITGB1, BPNT2, NFE2L1, MAPK6, TM4SF19, CDY8P, ZMIZ1, IGF2BP2, GM2A, FKBP10, RHOQ, ABL2, ACSL3, ANKRD50, PKM, ZSWIM4, CDK2, ARHGDIB, CAMSAP2,
MTND3P20, DESI2, ARHGEF2, SPAG9, ARL5B, PSAP, PICALM, SMG5, ACAP1, FMN1, RASSF8, SLC45A2, PLEKHM2, SNX8, NRP1, SLC39A7, CAPRIN1, MYO9B, SUPT6H, TPM4, SCARF2, SNX12, PLAUR, PLOD3, GNG12,
MYO1E, NCKAP1, SRXN1, UCN2, UBQLN1, ACLY, EIF4G2, CXCL8, CTSB, HMGA1, RBM12, HK2, SLC20A1, BLTP2, PPFIBP1, RAPGEF1, PI4K2A, UBFD1, SCARB2, GTF3C1, PVR, LIMK1, CKAP4, APLP2, G3BP2,
TRIP10, SERPINH1, IGKV2D-36, ITGB5, DAGLA, IL6, SLC4A2, ARFGAP1, PTPRS, ELOCP10, ELOCP34, RASAL2, CDC50A, CAMSAP1, SLC15A3, PURB, AP3D1, SACS, SIRPA, MSANTD3-TMEFF1, PTPRCAP, WWC2, FRMD6, NDST1, LATS2,
AMOTL1, ECPAS, SPSB1, DDB1, BACH1, TIMP2, LSM14B, RAB7B, SLAMF8, ADGRL2, SEC61A1, CLEC5A, OXSR1, CRIPTOP1, IL1RN, RTN4, RAB35, BCAR1, ALCAM, CD68, ANAPC16, SREBF2, SLC2A6, TUBB, PES1,
GANAB, ETV3, GPR84, TNS3, GMFG, AMPD3, QSER1, APP, MITF, RYK, NT5DC2, CTNNA1, ANKRD52, TNFSF15, CLCN7, TRAF1, SLC7A1, ABCD1, MAGEA4, GPR176, KIAA0930, GNA12, NUFIP2, SEPTIN10, UBTD2

Transcription factor: ZNF697 (zinc finger protein 697)
